mmu-miR-3070-3p
Mus musculus, DIANA-TarBase v9

Targets supported by HITS-CLIP (11):
Arhgap10 Irf4 Macf1 Mical2 Nav2 Nfx1 Osm Pkp1 S1pr3 Trim11 Zfp280b
